Organism: Homo sapiens
Source: miEAA, miRTarBase mature

microRNAs (20):
- hsa-miR-1260b
- hsa-miR-1276
- hsa-miR-1343-5p
- hsa-miR-2110
- hsa-miR-3150a-3p
- hsa-miR-3175
- hsa-miR-3622a-5p
- hsa-miR-3670
- hsa-miR-4260
- hsa-miR-4423-3p
- hsa-miR-450a-2-3p
- hsa-miR-5572
- hsa-miR-5582-5p
- hsa-miR-645
- hsa-miR-6763-5p
- hsa-miR-6810-5p
- hsa-miR-6825-5p
- hsa-miR-6857-5p
- hsa-miR-6878-5p
- hsa-miR-939-5p

microRNA set: HLX
